# increased circulating creatinine level

Organism: Rattus norvegicus
Source: Rat Genome Database, Mammalian Phenotype annotations

greater than the normal blood concentration of this product of creatine catabolism; abnormal levels indicative of renal dysfunction

Genes whose perturbation gives this phenotype (10):
- Adamts13 (ADAM metallopeptidase with thrombospondin type 1 motif, 13): PMID:41915891
- Anks6 (ankyrin repeat and sterile alpha motif domain containing 6): PMID:7933831
- Col4a5 (collagen type IV alpha 5 chain): PMID:34675305
- Ctns (cystinosin, lysosomal cystine transporter): PMID:35695380
- Fh (fumarate hydratase): PMID:27556703
- Lepr (leptin receptor): PMID:27465994
- Lrrk2 (leucine-rich repeat kinase 2): PMID:24244710
- Ren (renin): PMID:21242461
- Sod3 (superoxide dismutase 3): PMID:31972339
- Tmem67 (transmembrane protein 67): PMID:11095650

Identifier: MP:0005553
Parent terms: is a abnormal circulating creatinine level; is a uremia; is a increased circulating amino acid level
